Organism: Homo sapiens
Source: MSigDB 2026.2.Hs, Human Phenotype Ontology

Members (35):
PIGG UBAP2L SLC25A13 PPP2R5C CACNA1A SLC19A3 FBP1 MTRR THRA NDUFS8 PDHA1 HMGCL MAN2B1 UCP2 OTC SGSM3 ASL HNF4A KCNJ11 MT-CYB PTS HNF1A GFAP SLC13A3 INPP4A
MAN2B2 ATP1A2 PCK1 PCK2 FDXR SPR ZNHIT3 NAGS LONP1 ABCC8

Gene set: HP_DROWSINESS
Drowsiness. Abnormal feeling of sleepiness or difficulty staying awake. [PMID:34589772]
Exact source: HP:0002329
